co-transcriptional mRNA 3'-end processing, cleavage and polyadenylation pathway
Saccharomyces cerevisiae S288C, Gene Ontology annotations

Any process involved in transcription termination-coupled 3' processing of RNA polymerase II mRNA transcripts by the 3' end cleavage and addition of a poly(A) tail.

Identifier: GO:0180010
Synonyms: cotranscriptional 3' processing of RNA polymerase II mRNA transcripts
Parent terms: is a mRNA 3'-end processing; is a co-transcriptional RNA 3'-end processing, cleavage and polyadenylation pathway
Aspect: biological process
Evidence codes: IBA biological aspect of ancestor

Genes annotated directly (2):
- RNA14 (cleavage polyadenylation factor subunit RNA14): involved in, IBA
- SSU72 (RNA polymerase II subunit A C-terminal domain phosphatase): involved in, IBA
